Gene set: GPCR, family 2-like
Species: Homo sapiens
Database: Harmonizome dataset InterPro Predicted Protein Domain Annotations
Link: https://www.ebi.ac.uk/interpro/entry/IPR017981
Set type: protein domain
Association: protein-protein domain associations by sequence similarity to domain signatures
Measurement: association by computational motif search

Genes (58):
- ADCYAP1R1 (ADCYAP receptor type I)
- ADGRA1 (adhesion G protein-coupled receptor A1)
- ADGRA2 (adhesion G protein-coupled receptor A2)
- ADGRA3 (adhesion G protein-coupled receptor A3)
- ADGRB1 (adhesion G protein-coupled receptor B1)
- ADGRB2 (adhesion G protein-coupled receptor B2)
- ADGRB3 (adhesion G protein-coupled receptor B3)
- ADGRD1 (adhesion G protein-coupled receptor D1)
- ADGRD2 (adhesion G protein-coupled receptor D2)
- ADGRE1 (adhesion G protein-coupled receptor E1)
- ADGRE2 (adhesion G protein-coupled receptor E2)
- ADGRE3 (adhesion G protein-coupled receptor E3)
- ADGRE5 (adhesion G protein-coupled receptor E5)
- ADGRF1 (adhesion G protein-coupled receptor F1)
- ADGRF2P (adhesion G protein-coupled receptor F2, pseudogene)
- ADGRF3 (adhesion G protein-coupled receptor F3)
- ADGRF4 (adhesion G protein-coupled receptor F4)
- ADGRF5 (adhesion G protein-coupled receptor F5)
- ADGRG1 (adhesion G protein-coupled receptor G1)
- ADGRG2 (adhesion G protein-coupled receptor G2)
- ADGRG3 (adhesion G protein-coupled receptor G3)
- ADGRG4 (adhesion G protein-coupled receptor G4)
- ADGRG5 (adhesion G protein-coupled receptor G5)
- ADGRG6 (adhesion G protein-coupled receptor G6)
- ADGRG7 (adhesion G protein-coupled receptor G7)
- ADGRL1 (adhesion G protein-coupled receptor L1)
- ADGRL2 (adhesion G protein-coupled receptor L2)
- ADGRL3 (adhesion G protein-coupled receptor L3)
- ADGRL4 (adhesion G protein-coupled receptor L4)
- ADGRV1 (adhesion G protein-coupled receptor V1)
- CALCR (calcitonin receptor)
- CALCRL (calcitonin receptor like receptor)
- CELSR1 (cadherin EGF LAG seven-pass G-type receptor 1)
- CELSR2 (cadherin EGF LAG seven-pass G-type receptor 2)
- CELSR3 (cadherin EGF LAG seven-pass G-type receptor 3)
- CRHR2 (corticotropin releasing hormone receptor 2)
- FZD1 (frizzled class receptor 1)
- FZD10 (frizzled class receptor 10)
- FZD2 (frizzled class receptor 2)
- FZD3 (frizzled class receptor 3)
- FZD4 (frizzled class receptor 4)
- FZD5 (frizzled class receptor 5)
- FZD6 (frizzled class receptor 6)
- FZD7 (frizzled class receptor 7)
- FZD8 (frizzled class receptor 8)
- FZD9 (frizzled class receptor 9)
- GCGR (glucagon receptor)
- GHRHR (growth hormone releasing hormone receptor)
- GIPR (gastric inhibitory polypeptide receptor)
- GLP1R (glucagon like peptide 1 receptor)
- GLP2R (glucagon like peptide 2 receptor)
- GPR157 (G protein-coupled receptor 157)
- PTH1R (parathyroid hormone 1 receptor)
- PTH2R (parathyroid hormone 2 receptor)
- SCTR (secretin receptor)
- SMO (smoothened, frizzled class receptor)
- VIPR1 (vasoactive intestinal peptide receptor 1)
- VIPR2 (vasoactive intestinal peptide receptor 2)
